negative regulation of FtsZ-dependent cytokinesis
Escherichia coli K-12, Gene Ontology annotations

Any process that stops, prevents, or reduces the frequency, rate or extent of Ftsz-dependent cytokinesis.

Identifier: GO:2000245
Parent terms: is a negative regulation of cytokinesis; is a negative regulation of reproductive process; is a regulation of FtsZ-dependent cytokinesis
Regulates: negatively regulates FtsZ-dependent cytokinesis
Aspect: biological process
Evidence codes: IMP mutant phenotype

Genes annotated directly (3):
- cbtA (cytoskeleton-binding toxin CbtA): acts upstream of or within, IMP PMID:28931012
- sulA (cell division inhibitor SulA): acts upstream of or within, IMP PMID:9501185
- ymfM (cell division inhibitor YmfM): acts upstream of or within, IMP PMID:33722843
